Organism: Homo sapiens
Source: Gene Ontology annotations
Aspect: biological process
Evidence codes: IMP mutant phenotype

Genes annotated directly (1):
- CST3 (cystatin C): involved in, IMP PMID:10545518

GO term: negative regulation of collagen catabolic process
Any process that decreases the rate, frequency or extent of collagen catabolism. Collagen catabolism is the proteolytic chemical reactions and pathways resulting in the breakdown of collagen in the extracellular matrix.
Identifier: GO:0010711
Synonyms: down regulation of collagen catabolic process; down-regulation of collagen catabolic process; downregulation of collagen catabolic process; negative regulation of collagen breakdown; negative regulation of collagen catabolism; negative regulation of collagen degradation
Parent terms: is a negative regulation of catabolic process; is a regulation of collagen catabolic process; is a negative regulation of collagen metabolic process
Regulates: negatively regulates collagen catabolic process
